# ETV4 (ETS variant transcription factor 4)

Organism: Homo sapiens
Source: RegNetwork

Targets (86):
- AGTR1 (angiotensin II receptor type 1)
- AGTR2 (angiotensin II receptor type 2)
- AMD1 (adenosylmethionine decarboxylase 1)
- APOH (apolipoprotein H)
- BCHE (butyrylcholinesterase)
- BDKRB1 (bradykinin receptor B1)
- BRCA1 (BRCA1 DNA repair associated)
- BST1 (bone marrow stromal cell antigen 1)
- BTK (Bruton tyrosine kinase)
- BTS1
- CCND2 (cyclin D2)
- CCND3 (cyclin D3)
- CDC37 (cell division cycle 37, HSP90 cochaperone)
- CETP (cholesteryl ester transfer protein)
- CXCL8 (C-X-C motif chemokine ligand 8)
- DNAJA3 (DnaJ heat shock protein family (Hsp40) member A3)
- ECE1 (endothelin converting enzyme 1)
- EGLN1 (egl-9 family hypoxia inducible factor 1)
- EP300 (EP300 lysine acetyltransferase)
- ERBB2 (erb-b2 receptor tyrosine kinase 2)
- ETS1 (ETS proto-oncogene 1, transcription factor)
- ETS2 (ETS proto-oncogene 2, transcription factor)
- F9 (coagulation factor IX)
- FLI1 (Fli-1 proto-oncogene, ETS transcription factor)
- FLII (FLII actin remodeling protein)
- FOS (Fos proto-oncogene, AP-1 transcription factor subunit)
- GBA1 (glucosylceramidase beta 1)
- GJB2 (gap junction protein beta 2)
- GNRHR (gonadotropin releasing hormone receptor)
- HFE (homeostatic iron regulator)
- HPGD (15-hydroxyprostaglandin dehydrogenase)
- HPSE (heparanase)
- HTR2A (5-hydroxytryptamine receptor 2A)
- IL13 (interleukin 13)
- IL4 (interleukin 4)
- KCNMA1 (potassium calcium-activated channel subfamily M alpha 1)
- LOX (lysyl oxidase)
- LRP8 (LDL receptor related protein 8)
- LYN (LYN proto-oncogene, Src family tyrosine kinase)
- MADCAM1 (mucosal vascular addressin cell adhesion molecule 1)
- MEP1B (meprin A subunit beta)
- MGAT5B (alpha-1,6-mannosylglycoprotein 6-beta-N-acetylglucosaminyltransferase B)
- MMP1 (matrix metallopeptidase 1)
- MMP12 (matrix metallopeptidase 12)
- MMP13 (matrix metallopeptidase 13)
- MMP14 (matrix metallopeptidase 14)
- MMP19 (matrix metallopeptidase 19)
- MMP2 (matrix metallopeptidase 2)
- MMP3 (matrix metallopeptidase 3)
- MMP7 (matrix metallopeptidase 7)
- MMP9 (matrix metallopeptidase 9)
- MUC4 (mucin 4, cell surface associated)
- MYB (MYB proto-oncogene, transcription factor)
- NOS3 (nitric oxide synthase 3)
- NR3C2 (nuclear receptor subfamily 3 group C member 2)
- NRG1 (neuregulin 1)
- NRGN (neurogranin)
- OAS2 (2'-5'-oligoadenylate synthetase 2)
- PCSK6 (proprotein convertase subtilisin/kexin type 6)
- PLA2G4A (phospholipase A2 group IVA)
- PLAUR (plasminogen activator, urokinase receptor)
- PSG1 (pregnancy specific beta-1-glycoprotein 1)
- PSG4 (pregnancy specific beta-1-glycoprotein 4)
- PSG9 (pregnancy specific beta-1-glycoprotein 9)
- PTGS2 (prostaglandin-endoperoxide synthase 2)
- RNF31 (ring finger protein 31)
- SCNN1G (sodium channel epithelial 1 subunit gamma)
- SFTPD (surfactant protein D)
- SHMT2 (serine hydroxymethyltransferase 2)
- SLC11A1 (solute carrier family 11 member 1)
- SLC6A6 (solute carrier family 6 member 6)
- SPP1 (secreted phosphoprotein 1)
- SRF (serum response factor)
- SURF1 (SURF1 cytochrome c oxidase assembly factor)
- SURF2 (surfeit 2)
- SYN2 (synapsin II)
- TBXAS1 (thromboxane A synthase 1)
- TERT (telomerase reverse transcriptase)
- TGFBR2 (transforming growth factor beta receptor 2)
- TIMP1 (TIMP metallopeptidase inhibitor 1)
- TIMP2 (TIMP metallopeptidase inhibitor 2)
- TNF (tumor necrosis factor)
- TXN (thioredoxin)
- USF1 (upstream transcription factor 1)
- VIM (vimentin)
- WT1 (WT1 transcription factor)
